# zinc:bicarbonate symporter activity

Organism: Rattus norvegicus
Source: Gene Ontology annotations
Aspect: molecular function
Evidence codes: IDA direct assay; IEA electronic annotation; ISO sequence orthology

Enables the transfer of a solute or solutes from one side of a membrane to the other according to the reaction: zinc(out) + HCO3-(out) = zinc(in) + HCO3-(in).

Genes annotated directly (1):
- Slc39a8 (solute carrier family 39 member 8): enables, IDA PMID:22898811; IEA; ISO

Identifier: GO:0140412
Synonyms: zinc:hydrogencarbonate symporter activity
Parent terms: is a zinc ion transmembrane transporter activity; is a monoatomic cation:bicarbonate symporter activity
